Relations of Homo sapiens USP25 in curated interaction databases, through Pathway Commons

USP25 interacts with ACTA1 (BioGRID) [PMID 16501887]; ANXA1 (IntAct/BioGRID) [PMID 19615732]; APP (BioGRID) [PMID 25740315]; APPBP2 (IntAct/BioGRID) [PMID 28514442]; ARMC8 (IntAct) [PMID 35914814]; ASPSCR1 (BioGRID) [PMID 29773651]; BARD1 (BioGRID) [PMID 35143098]; BLK (BioGRID) [PMID 33961781]; BTBD1 (BioGRID) [PMID 33961781]; BTBD9 (IntAct/BioGRID) [PMID 19615732, 28514442, 33961781]; CDC37L1 (BioGRID) [PMID 22863883]; CDC73 (BioGRID) [PMID 35742816]; CGAS (BioGRID) [PMID 32457395]; CNTN1 (BioGRID) [PMID 35171955]; CROT (IntAct/BioGRID) [PMID 26186194, 28514442, 33961781]; CUL2 (IntAct/BioGRID) [PMID 21145461, 28619731]; CUL3 (IntAct/BioGRID) [PMID 21145461, 28619731, 35563538]; CUL4B (BioGRID) [PMID 30945288]; CYP2J2 (BioGRID) [PMID 33961781]; DCUN1D2 (BioGRID) [PMID 33961781]; DYNLL2 (BioGRID) [PMID 33961781]; EDEM1 (BioGRID) [PMID 32423001]; EIF4A3 (IntAct) [PMID 35914814]; EPHB4 (IntAct/BioGRID) [PMID 35384245]; FBXL17 (BioGRID) [PMID 31560077].
USP25 interacts with FEM1B (BioGRID) [PMID 28619731]; FLNC (BioGRID) [PMID 16501887]; GAPDH (BioGRID) [PMID 16501887]; GDI1 (IntAct/BioGRID) [PMID 28514442, 33961781, 35914814]; HDAC11 (BioGRID) [PMID 31746627]; HIF1A (BioGRID) [PMID 35440539]; HRNR (BioGRID) [PMID 28619731]; HSP90B1 (BioGRID) [PMID 22863883]; IGFN1 (BioGRID) [PMID 33961781]; IRAG1 (BioGRID) [PMID 33961781]; KCTD10 (IntAct/BioGRID) [PMID 19615732, 28514442, 28619731, 33961781]; KCTD13 (IntAct/BioGRID) [PMID 19615732, 28514442, 33961781]; KLHDC10 (BioGRID) [PMID 28619731]; KLHL13 (BioGRID) [PMID 19615732, 28619731]; KLHL9 (IntAct/BioGRID) [PMID 19615732, 28619731, 33961781]; KRT4 (IntAct/BioGRID) [PMID 19615732]; LRFN4 (IntAct/BioGRID) [PMID 28514442, 33961781]; LYZ (IntAct/BioGRID) [PMID 19615732]; MAGEB4 (IntAct/BioGRID) [PMID 25416956]; MAVS (BioGRID) [PMID 35171955]; MID2 (IntAct/BioGRID) [PMID 32296183]; MT2A (BioGRID) [PMID 16501887]; MYBPC1 (BioGRID) [PMID 16501887]; MYO6 (IntAct/BioGRID) [PMID 19615732, 28619731]; NAP1L3 (IntAct) [PMID 35914814].
USP25 interacts with NDUFV1 (IntAct) [PMID 32814053]; NEDD8 (IntAct/BioGRID) [PMID 19615732, 28619731]; PAX6 (IntAct) [PMID 35914814]; PIP (IntAct/BioGRID) [PMID 19615732]; PRKACA (IntAct) [PMID 32814053]; PTEN (BioGRID) [PMID 34805185]; PUS10 (IntAct/BioGRID) [PMID 32296183]; PYY (BioGRID) [PMID 33961781]; RAD23A (IntAct/BioGRID) [PMID 19013454, 25416956, 31515488, 32296183, 32814053]; RAD23B (IntAct/BioGRID) [PMID 28514442, 28619731, 32296183, 33961781, 35914814]; RELCH (BioGRID) [PMID 22863883]; RNF41 (BioGRID) [PMID 33961781]; RSL1D1 (IntAct) [PMID 35914814]; SENP1 (BioGRID) [PMID 18538659]; SENP2 (BioGRID) [PMID 28619731]; SKIL (IntAct/BioGRID/HPRD) [PMID 15231748]; SNRNP70 (IntAct) [PMID 35914814]; SNX27 (BioGRID) [PMID 34315543]; SON (BioGRID) [PMID 22939629]; SUMO1 (BioGRID) [PMID 18538659, 28538147]; SUMO2 (IntAct/BioGRID) [PMID 18538659, 25416956, 28538147, 32296183]; SUMO3 (IntAct/BioGRID) [PMID 18538659, 35914814]; SYK (IntAct/BioGRID) [PMID 19909739, 21516116, 25416956, 32296183, 32707033]; TGFBR2 (IntAct) [PMID 32814053]; TMEM43 (IntAct/BioGRID) [PMID 32296183].
USP25 interacts with TNFAIP1 (IntAct/BioGRID) [PMID 28514442, 33961781]; TNKS (IntAct/BioGRID) [PMID 28619731, 30472184, 35914814]; TNKS2 (IntAct/BioGRID) [PMID 12080061, 22153077, 28619731, 35914814]; TRAF2 (IntAct/BioGRID) [PMID 30561431]; TRAF3 (BioGRID) [PMID 30579117]; TRAF5 (IntAct) [PMID 23042150]; TRAF6 (IntAct) [PMID 23042150]; TRIM67 (BioGRID) [PMID 36215168]; TUBB (IntAct) [PMID 35914814]; UBB (IntAct/BioGRID) [PMID 28514442, 33961781]; UBC (BioGRID) [PMID 18538659, 22195557, 23314748, 28190767, 28327663, 28538147 and 5 more]; UBE2I (BioGRID) [PMID 18538659]; UGGT1 (BioGRID) [PMID 28619731]; USP28 (IntAct/BioGRID) [PMID 19615732, 28514442, 33961781]; VPS45 (IntAct) [PMID 35914814]; WFS1 (IntAct) [PMID 32814053]; WRNIP1 (IntAct/BioGRID) [PMID 19615732]; YARS1 (IntAct) [PMID 35914814]; ZG16B (IntAct/BioGRID) [PMID 19615732]; ZNF426 (IntAct/BioGRID) [PMID 25416956]; ZNF841 (IntAct) [PMID 35914814].